Organism: Xenopus tropicalis
Source: Alliance of Genome Resources disease annotations
Evidence codes: IEA electronic annotation

Associated genes (1):
- slc26a5 (solute carrier family 26 member 5): implicated via orthology, IEA based on SLC26A5 (Hsa)

Disease: autosomal recessive nonsyndromic deafness 61
An autosomal recessive nonsyndromic deafness that is characterized by early childhood-onset moderate to severe sensorineural hearing loss and has material basis in mutation in the SLC26A5 gene on chromosome 7q22.
Identifier: DOID:0110513
Synonyms: autosomal recessive deafness 61; AUTOSOMAL RECESSIVE NONSYNDROMIC HEARING LOSS 61; DFNB61
Parent terms: is a autosomal recessive nonsyndromic deafness
